# cellular response to hormone stimulus (GO:0032870)

Organism: Mus musculus
Source: miEAA, GO Annotations indirect mature

microRNAs (44):
mmu-miR-124-3p, mmu-miR-376b-3p, mmu-miR-1264-3p, mmu-miR-125b-5p, mmu-miR-466m-5p, mmu-miR-1198-5p, mmu-miR-466a-5p, mmu-miR-466l-5p, mmu-miR-20a-5p, mmu-miR-10b-5p, mmu-miR-466e-5p, mmu-miR-185-5p, mmu-miR-223-3p, mmu-miR-3969, mmu-miR-106b-5p, mmu-miR-339-5p, mmu-miR-298-5p, mmu-miR-466h-5p, mmu-miR-297a-5p, mmu-let-7b-5p, mmu-miR-669m-5p, mmu-miR-706, mmu-miR-466p-5p, mmu-miR-181a-5p, mmu-miR-466j,
mmu-miR-137-3p, mmu-miR-106a-5p, mmu-miR-466i-5p, mmu-miR-10a-5p, mmu-miR-466d-5p, mmu-miR-709, mmu-miR-1199-5p, mmu-miR-882, mmu-miR-122-5p, mmu-miR-5101, mmu-miR-93-5p, mmu-miR-466k, mmu-miR-5098, mmu-miR-466n-5p, mmu-miR-129-5p, mmu-miR-125a-5p, mmu-miR-1187, mmu-miR-3473a, mmu-miR-17-5p
